DKK4 (Homo sapiens): relations recorded in curated interaction databases

DKK4 interacts with CUL1 (IntAct/BioGRID) [PMID 28514442]; GIMAP5 (IntAct/BioGRID) [PMID 32296183]; IDE (IntAct/BioGRID) [PMID 28514442]; ITGAM (IntAct/BioGRID) [PMID 32296183]; LRP5 (IntAct/BioGRID) [PMID 28514442, 33961781]; OPTN (IntAct) [PMID 32814053]; RNPEPL1 (IntAct/BioGRID) [PMID 28514442, 33961781]; TSPO2 (IntAct/BioGRID) [PMID 32296183]; UBR2 (BioGRID) [PMID 33961781].